# Metaphyseal chondrodysplasia, Jansen type

Organism: Homo sapiens
Source: Orphanet rare diseases and associated genes

A rare autosomal dominant skeletal dysplasia characterized by short-limbed short stature (due to severe metaphyseal changes that are often discovered in childhood by imaging), waddling gait, bowed legs, contracture deformities of the joints, short hands with clubbed fingers, clinodactyly, prominent upper face and small mandible, as well as chronic parathyroid hormone-independent hypercalcemia, hypercalciuria, and mild hypophosphatemia.

Associated genes (1):
- PTH1R (parathyroid hormone 1 receptor): disease-causing germline mutation(s) (gain of function), PMID:7701349 PMID:8703170

Identifier: ORPHA:33067
Parent terms: is a Multiple metaphyseal dysplasia
